Organism: Homo sapiens
Source: DisGeNET, curated associations
Class: Mental or Behavioral Dysfunction

Associated genes (16):
- SLC6A4 (solute carrier family 6 member 4): score 0.40; PSYGENET; 5 papers
- HTR2A (5-hydroxytryptamine receptor 2A): score 0.37; PSYGENET; 5 papers
- OPN4 (opsin 4): score 0.37; PSYGENET; 4 papers
- DRD4 (dopamine receptor D4): score 0.34; PSYGENET; 4 papers
- NPAS2 (neuronal PAS domain protein 2): score 0.33; PSYGENET; 4 papers
- BMAL1 (basic helix-loop-helix ARNT like 1): score 0.32; PSYGENET; 1 papers
- PER3 (period circadian regulator 3): score 0.32; PSYGENET; 2 papers
- NR1D1 (nuclear receptor subfamily 1 group D member 1): score 0.32; PSYGENET; 2 papers
- CRY1 (cryptochrome circadian regulator 1): score 0.31; PSYGENET; 1 papers
- CRY2 (cryptochrome circadian regulator 2): score 0.31; PSYGENET; 1 papers
- HTR2C (5-hydroxytryptamine receptor 2C): score 0.31; PSYGENET; 2 papers
- RORA (RAR related orphan receptor A): score 0.31; PSYGENET; 1 papers
- GPR50 (G protein-coupled receptor 50): score 0.31; PSYGENET; 1 papers
- CLOCK (clock circadian regulator): score 0.31; PSYGENET; 3 papers
- NPY (neuropeptide Y): score 0.30; PSYGENET; 1 papers
- PDE4A (phosphodiesterase 4A): score 0.30; PSYGENET; 1 papers

Disease: Seasonal Affective Disorder
UMLS: C0085159
